# aortic valve morphogenesis

Organism: Sus scrofa
Source: Gene Ontology annotations
Aspect: biological process
Evidence codes: IEA electronic annotation; IGI genetic interaction

The process in which the structure of the aortic valve is generated and organized.

Genes annotated directly (1):
- ROCK2 (Rho associated coiled-coil containing protein kinase 2): involved in, IGI with UniProtKB:I3LFH3 (occurs in aortic valve) PMID:26634652

Genes annotated directly: involved in, IEA (21):
HEY2, RB1, SMAD2, ELN, SMAD6, ADAMTS19, SLIT3, GATA4, TWIST1, GATA3, DLL4, TBX20, TGFB1, ROBO2, SLIT2, GATA5, EMILIN1, TIE1, NOTCH1, ADAMTS5, SOX9

Further genes annotated to more specific terms (2):
- CDH11 (cadherin 11)
- RHOA (ras homolog family member A)

Identifier: GO:0003180
Parent terms: is a heart valve morphogenesis; part of aortic valve development
Child terms with annotated genes: aortic valve formation (2)
